Organism: Homo sapiens
Source: Enrichr library Rummagene transcription factors
Set type: gene sets mined from supplementary tables of open-access papers
Resource: https://rummagene.com/

Genes (564):
AAK1, ABCA1, ABCA13, ABCA5, ABHD2, ACKR4, ACOXL, ACSL3, ACTBL2, ACTL7B, ACTR5, ADAM19, ADAM29, ADGRG2, ADGRG6, ADGRL4, ADRA1B, ADRA2A, ADRB2, AGTPBP1, AGXT2, AK5, AKAP13, AKAP7, AKT3,
ALCAM, ALDH1A2, ALDH8A1, AMFR, AMPD3, ANK3, ANKH, ANKRD55, ANO10, ANXA2, ANXA2P2, APH1B, APLP2, APOA1, ARHGAP18, ARHGAP32, ARHGAP42, ARHGEF28, ARHGEF3, ARID1B, ARL4C, ARNT2, ARRDC3, ASAH2, ASAP2,
ATOSA, ATP5PO, ATXN2, BAALC, BACH2, BARHL2, BCKDHB, BDH2, BDKRB2, BICD2, BIN1, BMPER, BPGM, BST1, C1GALT1, CADM1, CALD1, CAMKMT, CASS4, CAST, CBL, CBR4, CCDC185, CCDC71L, CCN2,
CDC42BPA, CDC42EP3, CDCA7, CDIN1, CDK6, CDKN2A, CDKN2B, CELF3, CEP128, CER1, CERT1, CFAP251, CHAC2, CHD6, CHODL, CHRM2, CLDN1, CLDN14, CLEC14A, CLEC3B, CLIP4, CLSTN2, CNGA2, CNKSR2, CNOT6L,
CNOT9, COBL, COG2, COL11A1, COL14A1, CORO1C, COX20, CPQ, CREB3L1, CREB5, CRTC3, CRYBB1, CSMD1, CSRNP1, CTNNA1, CUBN, CYB5B, CYP26C1, DACT1, DCBLD2, DCC, DCLK3, DCTD, DDAH1, DDB2,
DDX10, DGKI, DHFR, DHFR2, DKK1, DLGAP1, DMAC2L, DNHD1, DOCK5, DOK1, DPP4, DPYD, DRD2, DRD3, DSTYK, DTNBP1, DTWD1, DYRK1A, E2F7, EDIL3, EFL1, EGFL6, EGLN3, EIF4E2, EIF4G3,
EML1, ENPP2, EPAS1, EPHA3, EPHA4, EPM2A, ERCC6L2, ERG28, ERICH3, ETV1, ETV4, EXO1, F3, FAM114A2, FAM133A, FAM133B, FAM78B, FBN1, FBN2, FBXL2, FBXL22, FBXL4, FBXO22, FBXW11, FERD3L,
FERMT2, FEZ2, FGF3, FGF5, FMN1, FMN2, FNDC3B, FNDC7, FOXB1, FOXD1, FOXE1, FOXP1, FPR2, FPR3, FRMD6, FRMPD4, FTO, FYN, FZD10, GALC, GALM, GALNT12, GALNT16, GAP43, GARIN2,
GAS1, GCNT1, GCOM1, GJA1, GLI3, GMDS, GMPR, GNE, GNG2, GOLIM4, GON7, GPM6A, GPR82, GRAMD2B, GRB14, GREM2, GRHL3, GRIA3, GRIN2A, GUCA2A, HAAO, HEBP2, HECW2, HHAT, HHIPL2,
HMGB2, HMOX2, HNRNPA3, HOATZ, HRH1, HSPA9, HTR5A, HYDIN, IFT57, IL24, IL7R, ING1, IPMK, IRX6, ISM2, ITPKB, IYD, KANK4, KCNE4, KCNH5, KCNMA1, KCNQ5, KCNS3, KCTD16, KCTD19,
KHDRBS3, KIF23, KIF6, KLC1, KLF5, KLHL24, KLHL38, KRR1, KRTAP4-11, LARP6, LAYN, LDHAL6A, LDHAL6B, LEPR, LIFR, LIPC, LNX1, LPAR3, LRR1, LRRC17, LRRC49, LRRC7, LVRN, LY86, LYRM1,
LYVE1, MAD1L1, MAMDC2, MAN2A1, MAP3K20, MAP3K7CL, MAST4, MC3R, MED12L, MED30, METRNL, METTL5, MGMT, MME, MMP16, MNAT1, MPRIP, MSL2, MSTN, MTAP, MTNR1B, MTPN, MUC15, MUSK, MYF6,
MYH15, MYLK, MYO10, MYO5A, MYO5C, MYOF, MYZAP, NAA30, NABP1, NCOA3, NEDD9, NEK10, NFATC2, NFIL3, NGF, NHLRC2, NIPAL3, NLN, NMBR, NMNAT3, NPVF, NR2E3, NR2F2, NR3C1, NR6A1,
NREP, NRXN3, NSMAF, NT5E, NTM, NTN4, NUAK1, ODF1, OMA1, OPCML, OPTC, OR10C1, OR2H1, OR52H1, OR7G3, OSBPL8, OTOL1, OTUD7B, P4HA1, PALM2AKAP2, PAM, PAMR1, PAQR5, PAX9, PCNX1,
PDE4B, PDE4D, PDHA1, PDLIM5, PFDN1, PHACTR1, PHACTR2, PHKA2, PHLDB2, PHYHD1, PI16, PIAS1, PID1, PIGT, PLA2G2E, PLAC1, PLB1, PLCL2, PLS1, PNP, POLR2M, PON1, POPDC2, POU2AF2, PPFIA2,
PPP2R3A, PRELID2, PRELID3B, PRG4, PRKCH, PRPS2, PRR15, PRR16, PSD3, PSMC1, PTEN, PTGER2, PTGER4, PTPN14, PTPRC, PTPRE, PTPRK, RAB30, RAB3GAP2, RAI2, RAPGEF4, RARRES1, RASEF, RASGRP1, RBP1,
RCAN2, RFC3, RFPL4B, RFTN1, RGL1, RGMB, RHOB, RHOJ, RIMS1, RNF128, RNF145, RNF169, RNF180, RNF19A, RNF32, RNF43, ROBO4, RORA, RPL10L, RPL22L1, RPS23, RPS4X, RPS6KA2, RTKN2, S100G,
SACK1C, SBSPON, SCCPDH, SCG2, SCN9A, SEC22B, SEMA4B, SERPINE2, SETD2, SFRP1, SFXN5, SGCD, SGK1, SH3BP5, SHC3, SHISA4, SLC12A2, SLC1A7, SLC25A36, SLC25A46, SLC27A2, SLC35F4, SLC38A11, SLC39A10, SLC6A9,
SLC7A14, SLCO5A1, SLF1, SMAD2, SNTG1, SNTN, SNX7, SOCS5, SP140, SP140L, SPATA17, SPRR2A, SPRR2B, SPRR2D, SPRR2E, SPRR2F, SPRR2G, SPTB, SPTLC2, SST, SSTR1, ST6GALNAC3, STK3, STK31, STMN1,
STRA6, STRA8, SUGCT, SULF2, SYK, SYT14, SYT16, TACSTD2, TAFA1, TANC1, TANGO6, TANK, TCF12, TCP11L2, TEAD1, TENM2, TENT5A, TGFB3, TGFBR2, THSD4, TIFA, TINAG, TLCD5, TLE1, TLE4,
TMCC1, TMEM106B, TMEM132D, TMEM167A, TMEM217, TMEM217B, TMPRSS15, TMPRSS5, TMSB10, TMTC3, TNFAIP8, TNFRSF11B, TNFRSF13B, TNFSF4, TNS3, TOP2B, TOX, TP63, TPBG, TRIB1, TRIO, TRPS1, TSLP, TSPAN13, TSPAN2,
TSPAN5, TSPYL5, TTC7B, TTC8, TTLL11, TTPAL, TUT7, UAP1, UBE2E1, UGP2, USP10, USP43, VAC14, VANGL1, VEGFC, VGLL3, VIP, VPS13B, VWA5B1, WDR27, WDR41, WDR48, WDR75, XPC, XPNPEP1,
XRRA1, YAP1, YIPF5, YPEL5, YTHDF3, ZBED3, ZFAND6, ZFHX4, ZFPM2, ZFR, ZHX2, ZNF664, ZSWIM2, ZSWIM6

Set: PMC6499311-supp Gr.243345.118 Supplemental Table S8.xlsx-S8C Het1A-HNF4A 2D 5X closed-Nearest Ensembl HNF4A
Study: PMC6499311
